# Mouse 111 Pvalb

Organism: Mus musculus
Source: Enrichr library Allen Brain Atlas 10x scRNA 2021
Set type: marker genes of a cell type
Resource: https://portal.brain-map.org/

Up-regulated or higher (486):
Eef1e1, Rab3gap2, Afg1l, Acss2, Amfr, Dnajc8, A730060N03Rik, Gab2, Oprd1, Usp13, Gm17276, Mob2, Nt5m, Man1c1, Timm8a1, Kcnab3, Dclk2, Ppargc1b, Trpm2, St3gal3, Gcc2, Pdss1, Spats2, G3bp1, Vwa8,
Uqcc5, Ndufa11, Tsc1, Sdhb, Phb1, Extl2, Stip1, Pyurf, Rprd1b, Ccdc92, AI854703, Ak1, Sema4g, mt-Nd1, Pard6a, Scrt1, Pcca, Pex14, Ppp4r1, 2300009A05Rik, Fam199x, Hapln4, Anapc13, Kctd17, Tmem135,
Gys1, Ccdc149, Mypop, Ankrd34b, Pygo1, Afap1, Glb1, Cep120, Anapc4, Zfp346, Mgat1, Lpin1, Kazn, Kansl3, Azin2, Sergef, Bcat1, Kcna1, Hmbox1, Selenon, Sirt3, Btrc, Esrra, Vdac3, Ppp3cc,
Eif3j1, Acbd5, Fnip2, Crkl, Immp2l, Ptpn11, Diras1, Ypel4, Tln1, Cox11, Fkbp3, Grip2, Clec2l, Ank1, Gfod2, Rnd2, Ccdc174, GM45881, Slc38a9, Dmac2, Ccdc50, Ppp1cc, Pals2, Ap1b1, Lysmd4,
Map3k13, Coro1c, mt-Atp8, Il6st, Erbin, Lekr1, Ubr2, Ndufaf4, Eif2ak4, Dlst, Uqcrc1, Herpud1, Slc25a28, 2310061I04Rik, Mrps18a, Tbc1d12, Ndufaf2, Dnajc15, Cgref1, Atpaf1, Arl5a, Mrpl42, Ndufa3, Chd2, Dennd1b,
Tnrc6a, Bcap29, Tcp11l1, Dbt, Tomm40, Retreg1, Naa15, Gcsh, Hspbp1, Clec16a, Tram1, Ankrd26, Ap4s1, Tia1, Mirg, Poldip2, Borcs7, Kcmf1, Wdr37, Hcn2, Pptc7, Slc4a3, Laptm4b, Lrrtm2, Slc1a4,
Dynlt2a2, Cacng7, Mroh1, Ankrd13a, Adck1, Fam135a, Bckdhb, Mrs2, Ndufs1, Atp13a3, Man2a2, Nudc, Zfp641, Ublcp1, Daam1, Scarb2, Rfc1, Gm12709, Ndufb11, Adcyap1r1, Trip11, Zfp260, Ndufa1, Fundc2, Lsm1,
Uggt1, Vegfb, Slc35f3, Ppip5k2, Traf3, mt-Co2, Fer, Ttc9, Aldh5a1, Far2, Zfp704, Shtn1, Nipal2, Idnk, Fam174b, Cdc14b, Gmds, Nagk, Gpr176, Phlda1, Mrps11, Sdhc, Tm6sf1, 3110021N24RIK, Ralgapb,
Tceal5, Ppfia4, St8sia1, Ppp1r14b, Usp25, Sptb, Lsm4, Zfp91, Xxylt1, Slc45a1, Clip4, Txndc12, Manf, Tmem25, Inafm1, Endod1, Pigyl, Zfp398, Mbd3, Slc39a13, Mix23, Acadsb, Trnp1, Pink1, AI314180,
Trp53bp1, Ptgs1, Syt3, Mblac2, Psmb10, Atxn7l1, Plekhm2, Mdh2, Arhgef11, Slc39a14, Ankrd29, Cand1, Gm13889, Ddit3, Atg4d, Vamp1, Mfn1, Ppif, Osbpl2, Idh3b, Ehmt1, Cthrc1, Agpat3, Dusp26, Lamtor4,
Fam110b, Eml4, Lrch1, Stk38, Gemin7, Mrps16, Cisd2, Azi2, Fez1, Lrrc4, Tmem151b, Tfrc, Lbh, Cfap69, Dnajc27, Pacsin2, Coro6, Pxk, Tmem126a, Rptor, Fam217b, Akt1, Klhl18, Tstd3, Fmc1,
Uqcc3, Gfpt1, Mtss2, Lin52, Ndufv1, Kcnk1, Zfp292, Nt5c3b, Gm26782, CYHR1, Ppp1r11, Nap1l4, Dusp10, Xiap, Srxn1, Gars1, Snrk, Vps26c, Hunk, Slc35b4, Dgkd, Usp36, Fam13b, Limk1, Glud1,
Msrb3, Klf3, Dnlz, Abcg4, Slc25a36, Map3k4, Grk3, Golga4, Arfgef2, Lancl1, Tmem63b, Vps13d, Supt3, Dusp22, Shfl, Ube2j1, Ankhd1, Pfkm, Rmnd1, Mtfp1, Acbd6, Gm10501, Nbr1, Prxl2c, Micu2,
Tmem127, Iars1, Serf1, Sclt1, Abca5, Kcnk3, Cd164, Mrpl12, Sdhd, Gm26691, Krt222, Agl, Rsrc1, Tmem33, Borcs6, Zfp644, Cnih1, Ndufs8, Bola3, Dennd5a, Shroom2, Dexi, Smc6, Ndufv2, Ccdc32,
Coq9, Chchd7, Nfkb1, Ldhb, Slc38a2, Slc3a2, Ttll5, Amigo1, Gm1604a, Btbd3, Pi4k2a, Aars1, Bcl7c, Ifitm10, Ndufa12, Chchd3, Eml2, Gprasp3, Snx25, Bola2, Slc7a1, Smim26, Acsl6, Hdlbp, Naa20,
Zfp385a, Slbp, Dok4, Sarnp, Metap2, B4galt5, Gid4, Slc25a5, Dcaf8, Eny2, Plcg1, Fitm2, Itsn1, Hpf1, Fam13c, Sec24a, Ndufb8, Nop58, Sbk1, Wbp1l, Fnbp1, Bltp2, Cbx3, Crebzf, Ndufs2,
Paqr4, Fgf9, Capn2, Ncoa3, Ccser2, Mcrip2, Ttc39b, Timm17a, Cln8, Gsdme, Chpt1, Sacm1l, Uqcrfs1, Sipa1l2, Manba, Ddhd1, Ciapin1, Pdhb, Armcx3, Ndufc2, Cables2, Furin, Fam20b, Gm13205, Uqcc1,
Brip1os, Arrb1, Kcnc3, Pogk, Cntnap1, Mvb12a, Rnf144b, Rps6kb1, Depdc5, Manea, Tbc1d30, Katnal1, Akain1, Uri1, Nfyc, Stambpl1, Auh, Etfa, Cox10, Ranbp1, Kansl1l, Pigq, Cerk, Mtif2, Mims1,
Slc4a8, Cmc2, Hibadh, Kdg4, Zzef1, Dnajc18, Glmn, Tsc22d3, Mitf, Coprs, Gon4l, Ro60, Cep68, Slc6a8, Ubxn2a, Rabac1, Iglon5, Yes1, Fkrp, Get1, Ddx25, Stac2, Rims4, Rdh13, GM28285,
Atp5f1c, Lgi2, Brsk1, Akap10, Iffo1, Fndc10, Capza1, Zbtb47, Cnih4, Ppp2r3a, Uchl5

Down-regulated or lower (18):
- Gap43 (growth associated protein 43)
- A230006K03Rik (RIKEN cDNA A230006K03 gene)
- Snca (synuclein, alpha)
- Kcnd3 (potassium voltage-gated channel, Shal-related family, member 3)
- Grin2a (glutamate receptor, ionotropic, NMDA2A (epsilon 1))
- Marcks (myristoylated alanine rich protein kinase C substrate)
- Gda (guanine deaminase)
- Ano3 (anoctamin 3)
- Smim48 (small integral membrane protein 48)
- Cdk14 (cyclin dependent kinase 14)
- Camk2a (calcium/calmodulin-dependent protein kinase II alpha)
- Ncam2 (neural cell adhesion molecule 2)
- Dscam (DS cell adhesion molecule)
- Tmeff2 (transmembrane protein with EGF-like and two follistatin-like domains 2)
- Sv2b (synaptic vesicle glycoprotein 2b)
- Ctxn1 (cortexin 1)
- Caln1 (calneuron 1)
- Cacna2d3 (calcium channel, voltage-dependent, alpha2/delta subunit 3)
